Organism: Rattus norvegicus
Source: Alliance of Genome Resources disease annotations
Evidence codes: IEA electronic annotation

Associated genes (1):
- Ednra (endothelin receptor type A): implicated via orthology, IEA based on EDNRA (Hsa), Ednra (Mmu)

Disease: mandibulofacial dysostosis with alopecia
A syndrome characterized by malar and mandibular hypoplasia, typically associated with abnormalities of the ears and eyelids, and with alopecia.
Identifier: DOID:0060365
Synonyms: MFDA
Parent terms: is a syndrome; is a Mandibulofacial Dysostosis; is a alopecia
